Prominent lesser trochanter
Homo sapiens, Human Phenotype Ontology gene annotations

Abnormally large lesser trochanter.

Identifier: HP:6000816
Parent terms: is a Abnormal femoral neck/head morphology

Genes with this phenotype in their diseases (1):
- XYLT1 (xylosyltransferase 1): Desbuquois dysplasia 2 (OMIM:615777, 1/1)
